Regulator: HOXD12 (homeobox D12)
Species: Homo sapiens
Database: RegNetwork

Targets (3):
MAFF MEIS1 MAFG
